hsa-miR-27b
Homo sapiens, Harmonizome dataset TargetScan Predicted Nonconserved microRNA Targets

Link: http://www.targetscan.org/cgi-bin/targetscan/vert_70/targetscan.cgi?mirg=hsa-miR-27b
Set type: microRNA
Association: target gene-microRNA associations predicted using nonconserved miRNA seed sequences
Measurement: association by computational motif search

Genes (378):
PPM1B, MXI1, ABITRAM, TMEM184A, GTF2H2, MS4A7, RTKN2, RGPD5, WDCP, CMKLR1, GTF2H2C, GLYATL1, ZNF124, NSG1, PF4V1, DYNC2LI1, CLEC1A, SLC9B1, GTF2H2C_2, TMA7, MTARC1, PSPC1, ALKAL1, SSTR1, CIAO1,
TPR, RGPD6, PF4, ARHGEF38, FAS, ABCB5, TRIM50, MTMR8, ZNF81, SLC9A4, TCHH, GXYLT1, ACTR8, INPP4A, YPEL1, ADORA1, WDR35, ASB11, TMEM126B, ZSCAN26, LIPT2, RAD9B, MTERF1, ZNF619, TERB2,
ALG10, GPAM, BNIP3, CNTLN, DNA2, APOOL, LCN8, HCRTR1, TMEM41B, HDAC9, ARHGAP5, C2CD4A, KRTAP13-2, HSBP1L1, PELI1, ZNF350, RPF1, BEST1, SNRNP27, MCM9, ZNF737, ARHGEF26, ANKRD36B, HSD17B12, CCNC,
AGBL3, MCPH1, PLG, ZNF230, TOR2A, DCHS2, AOX1, ZIC1, SLC24A1, SLU7, MED28, ZNF678, MRPS25, ZNF100, RIGI, SEH1L, MAGEC1, NRG1, NECAB1, PCLO, ECT2L, SYK, SCAMP1, KATNBL1, KDM4C,
GTF2H5, TCEA1, KCTD14, THOC1, TMTC4, ZBED11, RAD1, CRISP2, MYT1, MNDA, AKR7A2, AFAP1L2, CAP2, SNX25, SEC61A1, ENTREP3, POLR2J2, MYSM1, PDE6B, LBR, CEP57L1, ZNF140, CFAP126, WNT16, RRP8,
ZNF510, COX6C, RSPO3, PAX3, ARL13B, PRR16, TCAIM, AKIRIN1, LGALS8, ARHGAP21, ATP1A2, CLEC12A, SPATA16, LAX1, TAF9, ITSN2, SLC46A1, CCNI2, HSPA1L, USP51, HYDIN, SUSD5, CORIN, NCKAP5, FCRL2,
IQCB1, VPS13A, NRXN1, FHIP2A, TLCD5, ALDH4A1, MAGEF1, NOD1, UTP25, PIKFYVE, DIS3, ABCC4, CTU1, SEPTIN8, STOX1, PAXBP1, ZNF627, ZWINT, CAB39L, C14orf93, SDR39U1, ZEB1, BBS7, SLC13A3, DPY19L4,
DAP3, AARD, STPG1, NUP133, KCNJ16, OSTM1, PPP6C, ZNF329, TRIP11, PLEKHA5, PPIL6, TTC39B, IL6R, HDHD2, CXCL11, HLA-DRA, CRB1, SLC46A3, TSPAN1, NDUFC2-KCTD14, STARD7, CYSLTR2, POLR3G, VOPP1, TMEM87A,
GEM, PM20D1, MCTP2, HERC3, TICRR, DFFA, ZNF470, RHOT1, TSLP, MPP7, SLC36A2, UBE2L6, HEATR5A, APCDD1L, ZNF334, PLPP6, KLHL5, TMPO, SMIM14, DDHD2, SLC25A21, EXPH5, HCAR1, CEP76, NSA2,
NME9, ZNF577, TENT5D, IGLON5, TCHP, IQCH, TXN2, HEMK2, CFL2, PCNX4, INIP, UFL1, SLC25A40, UBE3D, FGF7, P2RY8, NMB, RBMXL1, UBA5, MKRN3, TRIM5, KATNA1, SENP6, ZNF708, TMEM68,
PROCR, EXOSC1, GLRX5, FAR2, ARL2BP, ZNF366, DNAJC12, MMS22L, MRS2, SMARCA1, QRICH1, DDX5, KMT5A, ASB3, DGKB, PLA2G15, PRLR, TPT1, PLEKHM3, PPP1R27, FN1, MAP1S, OGA, RNF103, SCD5,
VEPH1, MACC1, ANKRD18A, SEMA4D, PITHD1, PCDHB12, CDADC1, ERLEC1, RFXAP, CEP112, EXD2, HSPA12B, MAGI3, CAPZA1, ERO1A, ZNF540, WIPF3, TRIM37, GINS1, PPAT, GRPEL2, PUS7L, DHTKD1, NUDT6, ZNF780B,
SPIDR, IL1RAP, ATG10, GEMIN8, URB1, PTAR1, CPNE8, ZNF75A, EIF2A, SLC18B1, DOCK8, RSPO2, C5orf63, AP3D1, DBF4B, CCDC149, CCDC85A, SYNPO2, SBF2, PTCD2, PAXIP1, ATG4C, EXOC5, TMOD2, EXOC2,
MFSD6, LCOR, KRTAP4-5, CEP128, ARSJ, CNOT11, IQGAP2, DAZAP2, MSTO1, ZNF667, KDM3A, ENOX1, STBD1, ACVR1, RORB, SOX1, PIGR, FAM171A1, C8orf88, SLC47A1, GDA, RALYL, C20orf202, ALCAM, ENPP5,
CALCRL, DNAJC19, TKFC, ZNF431, C2orf80, MLPH, PCDHA9, WDR36, PHF5A, PLA2R1, TSPAN6, FOXA3, EIF1AY, LINC02693, C1QL3, ZNF28, ATXN10, DOCK5, GOLGA6C, ZNF385C, CLDN3, FANCD2OS, RBP5, CHCHD7, ZBED10P,
EBI3, FBXO30, ID2
